GO term: positive regulation of TOR signaling
Species: Saccharomyces cerevisiae S288C
Database: Gene Ontology annotations
Description: Any process that activates or increases the frequency, rate or extent of TOR signaling.
Identifier: GO:0032008
Synonyms: positive regulation of target of rapamycin signaling pathway; positive regulation of target of rapamycin signalling pathway; positive regulation of TOR signaling pathway; positive regulation of TOR signalling pathway; up regulation of TOR signaling pathway; up-regulation of TOR signaling pathway
Parent terms: is a regulation of TOR signaling; is a positive regulation of intracellular signal transduction
Regulates: positively regulates TOR signaling
Child terms with annotated genes: positive regulation of TORC1 signaling (13)
Aspect: biological process
Evidence codes: IBA biological aspect of ancestor; IEA electronic annotation; NAS non-traceable author statement

Genes annotated directly (7):
- EGO2 (Ego2p): involved in, NAS PMID:26206314
- GTR1 (Rag GTPase GTR1): involved in, NAS PMID:26206314
- GTR2 (Gtr2p): involved in, NAS PMID:26206314
- MEH1 (Meh1p): involved in, NAS PMID:26206314; IEA
- RTC1 (Rtc1p): involved in, IEA
- SEC13 (GTPase-activating protein SEC13): involved in, IBA
- SLM4 (Slm4p): involved in, NAS PMID:26206314

Complexes and other annotated entities (1):
- EGO complex: involved in, NAS PMID:26206314

Further genes annotated to more specific terms (9):
- SEH1 (Seh1p)
- LST7 (Lst7p)
- SEA4 (Sea4p)
- RHB1 (putative GTPase RHB1)
- PIB2 (Pib2p)
- VAM6 (Vam6p)
- LST4 (Lst4p)
- MTC5 (Mtc5p)
- PMA1 (H(+)-exporting P2-type ATPase PMA1)
